diaminopimelate epimerase activity
Escherichia coli K-12, Gene Ontology annotations

Catalysis of the reaction: LL-2,6-diaminopimelate = meso-2,6-diaminopimelate.

Identifier: GO:0008837
Parent terms: is a amino-acid racemase activity
Aspect: molecular function
Evidence codes: EXP inferred from experiment; IBA biological aspect of ancestor; IDA direct assay; IEA electronic annotation; IMP mutant phenotype

Genes annotated directly (1):
- dapF (diaminopimelate epimerase): enables, IDA PMID:2689171; IMP PMID:3031013; EXP PMID:3042781; EXP PMID:6378903; 2 more
